Organism: Homo sapiens
Source: miEAA, GO Annotations indirect mature

microRNAs (168):
hsa-let-7d-5p, hsa-miR-222-3p, hsa-miR-5694, hsa-miR-936, hsa-miR-512-5p, hsa-miR-5007-5p, hsa-miR-489-3p, hsa-miR-6515-3p, hsa-miR-34c-5p, hsa-miR-449a, hsa-miR-186-3p, hsa-miR-605-3p, hsa-miR-6844, hsa-miR-4318, hsa-miR-548m, hsa-miR-1288-5p, hsa-miR-7114-5p, hsa-miR-4753-3p, hsa-miR-2392, hsa-miR-27b-3p, hsa-let-7c-5p, hsa-miR-5089-5p, hsa-miR-6818-5p, hsa-miR-335-3p, hsa-miR-3166,
hsa-miR-1305, hsa-miR-6864-3p, hsa-miR-3927-3p, hsa-miR-129-5p, hsa-miR-1304-3p, hsa-miR-4310, hsa-miR-1236-3p, hsa-miR-6823-3p, hsa-miR-2682-5p, hsa-miR-221-3p, hsa-miR-4252, hsa-miR-4780, hsa-miR-3652, hsa-miR-744-3p, hsa-miR-548v, hsa-miR-548c-3p, hsa-miR-4797-5p, hsa-miR-6840-3p, hsa-miR-3646, hsa-miR-1910-3p, hsa-let-7f-5p, hsa-miR-3667-3p, hsa-miR-186-5p, hsa-miR-34b-5p, hsa-miR-6832-3p,
hsa-miR-4695-5p, hsa-miR-3190-5p, hsa-miR-6809-3p, hsa-miR-6501-5p, hsa-miR-6804-3p, hsa-miR-6800-3p, hsa-miR-223-5p, hsa-miR-26b-5p, hsa-miR-3612, hsa-miR-147a, hsa-miR-6885-3p, hsa-miR-30d-3p, hsa-miR-6787-3p, hsa-miR-15a-5p, hsa-miR-142-3p, hsa-miR-195-5p, hsa-let-7a-5p, hsa-miR-455-3p, hsa-miR-122b-5p, hsa-miR-16-5p, hsa-miR-4659b-3p, hsa-miR-30a-3p, hsa-miR-5692a, hsa-miR-3664-5p, hsa-miR-4639-3p,
hsa-miR-424-5p, hsa-miR-3185, hsa-miR-6838-5p, hsa-let-7e-5p, hsa-miR-449b-5p, hsa-miR-548s, hsa-miR-6833-3p, hsa-miR-4635, hsa-miR-4514, hsa-miR-3131, hsa-miR-619-5p, hsa-miR-650, hsa-miR-6780b-3p, hsa-miR-6867-5p, hsa-miR-202-3p, hsa-miR-6516-5p, hsa-miR-216a-3p, hsa-miR-513a-5p, hsa-miR-7157-5p, hsa-miR-30e-3p, hsa-miR-4423-5p, hsa-miR-3605-5p, hsa-miR-4661-5p, hsa-miR-1252-3p, hsa-miR-3672,
hsa-miR-1267, hsa-miR-4692, hsa-miR-497-5p, hsa-miR-3926, hsa-miR-665, hsa-miR-4685-3p, hsa-miR-5680, hsa-miR-367-5p, hsa-miR-377-5p, hsa-miR-8083, hsa-miR-4504, hsa-miR-1827, hsa-miR-7114-3p, hsa-miR-622, hsa-miR-4800-5p, hsa-miR-6794-3p, hsa-miR-4468, hsa-miR-98-5p, hsa-let-7g-5p, hsa-miR-5010-3p, hsa-miR-6511a-5p, hsa-miR-3133, hsa-miR-4500, hsa-miR-4659a-3p, hsa-miR-27a-3p,
hsa-miR-449c-5p, hsa-miR-3160-5p, hsa-miR-4458, hsa-miR-6086, hsa-let-7i-5p, hsa-miR-3138, hsa-miR-4524a-3p, hsa-miR-611, hsa-miR-556-5p, hsa-miR-6506-5p, hsa-miR-542-3p, hsa-miR-15b-5p, hsa-miR-150-5p, hsa-miR-500a-3p, hsa-miR-4750-3p, hsa-miR-4662a-5p, hsa-miR-6831-5p, hsa-miR-1207-3p, hsa-let-7b-5p, hsa-miR-4287, hsa-miR-34a-5p, hsa-miR-4684-5p, hsa-miR-3681-3p, hsa-miR-6894-5p, hsa-miR-4257,
hsa-miR-4709-3p, hsa-miR-203a-3p, hsa-miR-5197-3p, hsa-miR-4768-5p, hsa-miR-4430, hsa-miR-1303, hsa-miR-3675-3p, hsa-miR-2467-3p, hsa-miR-187-5p, hsa-miR-8055, hsa-miR-574-5p, hsa-miR-6734-3p, hsa-miR-648, hsa-miR-1180-5p, hsa-miR-623, hsa-miR-128-3p, hsa-miR-3714, hsa-miR-548au-3p

microRNA set: organelle disassembly (GO:1903008)
